GO term: cellular senescence
Species: Xenopus laevis
Database: Gene Ontology annotations
Description: A cell aging process stimulated in response to cellular stress, whereby normal cells lose the ability to divide through irreversible cell cycle arrest.
Identifier: GO:0090398
Parent terms: is a cellular process; part of cellular response to stress
Child terms with annotated genes: stress-induced premature senescence (2)
Aspect: biological process
Evidence codes: ISS sequence or structural similarity

Genes annotated directly: acts upstream of or within, ISS (5):
id2.L id2.S nsmce2.L smc5.S smc6.L

Further genes annotated to more specific terms (2):
- mapkapk5.L (mitogen-activated protein kinase-activated protein kinase 5 L homeolog)
- mapkapk5.S (mitogen-activated protein kinase-activated protein kinase 5 S homeolog)
